high density lipoprotein particle mediated signaling
Sus scrofa, Gene Ontology annotations

The series of molecular signals mediated by the detection of high density lipoprotein particle.

Identifier: GO:0055097
Synonyms: high density lipoprotein mediated signalling; high density lipoprotein particle mediated signal transduction; high density lipoprotein particle-mediated signaling
Parent terms: is a lipoprotein particle mediated signaling; part of cellular response to high density lipoprotein particle stimulus
Aspect: biological process
Evidence codes: IEA electronic annotation

Genes annotated directly (1):
- SCARB1 (scavenger receptor class B member 1): involved in, IEA
